superficial stratum of SC
Mus musculus (genes given as human orthologs), Harmonizome dataset Allen Brain Atlas Adult Mouse Brain Tissue Gene Expression Profiles

Set type: tissue
Association: gene-tissue associations by differential expression of gene across tissues
Measurement: gene expression by in situ hybridization

High expression (341):
CPLX3, STX3, DYDC1, ELMOD2, TCEAL7, UBQLN2, PIGC, OTUB2, YES1, GABRR2, IGFALS, SAMD11, CXXC4, KRT36, RNF144A, LAMC2, PDE3A, PRSS27, WDR73, SLC12A5, TKTL2, SMC4, OR1L6, DDO, ADAM28,
ANGPT4, NHERF4, RUMY1, MEI4, CA5B, SOX14, PSMB11, MINPP1, TIPE1, LOC102723903, C2CD4C, FBXL7, SLC27A3, ANKK1, FAT4, WASF3, DEPDC1, PRKAG3, OR1B1, NUDT16L1, ATP7B, OR3A3, MGRN1, HAUS7, CIITA,
CDK2, ZNF780B, OR9A2, EDEM2, OR6N1, ZNF558, SP1, OR4N5, TRIM6-TRIM34, MRC1, SPECC1L, SMARCA4, PRG2, MEI1, SHLD1, CDCA3, ALOXE3, ELP4, ZFPM2, CD3G, P2RX2, FSIP2, CDKN2AIP, INPP5D, MAGEB18,
SHBG, CCDC178, ZFP41, CASP8, NPNT, TEX11, GALE, SRD5A1, GABRR1, DIO1, PRCP, MAP2K2, VEZF1, CATSPERD, KAT2B, IGSF3, GDF15, SYCP2, OPLAH, THBD, KLHL28, EGFLAM, IFNG, STMND1, ACER3,
MMP2, HLF, SLC61A1, GPR33, KLRG2, KRTAP15-1, ZC4H2, HNRNPU, LHX9, POLR2H, SIN3A, KIAA0040, TNFRSF11A, LITAF, LYZ, SMAD6, ALAS2, TBX22, KRT71, INTS12, HVCN1, BCLAF3, EDN1, PHLDB2, KLF15,
TIPRL, SEMA4C, GTF3A, CDC25B, CAVIN1, FANCB, LYPD6, GALNT14, POU3F2, KHDRBS2, SHARPIN, POFUT1, FANCC, BCLAF1, RPTN, KCND1, S100A6, CYTH4, GPAM, CCDC38, LIMS1, RIPK1, MAMDC2, FNDC4, MARCHF4,
KRT39, ZNF467, HEMK1, FGF8, ARHGAP29, BPIFB6, CIDEA, ACTBL2, RDM1, KDM4D, CIMIP4, TLCD2, MYOC, GORASP1, MALT1, OR10P1, HNF4G, PAK4, CYP4A11, VTI1A, ADCY8, LMF1, CHRNA3, DCPS, TES,
OR6A2, PLA2G1B, MST1R, ITGA8, SEPHS1, CFLAR, FXN, SERPINA11, CHRNA9, MYOCD, MAFF, PIK3CB, SIRT1, ITGA7, PREX2, DENND5B, RAB33A, LRRC3C, PGC, TAF2, MORN2, OR1J1, RORB, CDNF, DLX4,
IFNA4, PLGRKT, ADAMTS9, TOE1, KRT31, RBPMS, SPTBN4, NOTCH3, C19orf18, DENND4C, CCR8, FREM2, ATXN3, CDH7, FAAP24, PCCA, NAA50, S100A8, SPAG5, MIB2, MRGPRX3, ARRDC5, TRAPPC12, PIM3, RAD23B,
LATS1, TMEM221, RNF212, LRRC14B, KRT6B, ADAP2, C17orf75, AXIN2, MRPS17, AREG, NOP53, JPH2, NPM3, ITM2A, FABP6, GML, FCGRT, TTC28, UBE2T, FLVCR1, YEATS4, NEUROG2, PCMTD2, TBC1D21, CELSR1,
OR1L8, PPEF1, NR2C2, RAD51D, C4orf36, PTPN13, GNA13, CLPP, OR2V2, PLA2G4B, SMC1A, RFT1, EIF2B1, CXorf66, HOATZ, RPP25, NEDD9, ASRGL1, RPL27, LINGO2, CDHR1, CHCHD4, MSS51, LPXN, MADD,
METTL5, FGD1, GLMN, C7, TRIM10, YOD1, PGGT1B, FAM151B, USP51, RUNDC3B, ZNF804B, FAM167B, STON1, RHBDL1, FITM1, PCDHA7, HLA-A, LAS1L, NLRP12, GPR18, SMARCD3, SLC22A6, ACOT9, SLC6A20, TWIST2,
KRABD3, RPTOR, SLC7A11, MYBPHL, CXCL14, ZNF354B, ZNF462, SORCS1, FPGT, EQTN, SYCP1, KREMEN1, UBE2D1, PGPEP1L, LOC102723899, TRPM7, MMP14, ABCC4, CACNA1S, OR51E1, CXCL2, SGCG, RHOC, ASGR2, ARNT,
TXLNG, IL2RA, POLR2C, ASIC4, NCF2, KBTBD4, SMG7, ZBTB7A, PKHD1, NR1H3, AEBP1, BRI3, ZNF426, PARM1, NKAIN3, PRX

Low expression (659):
AKAP8 GLS LRRIQ4 DNAJA4 RBM11 SUV39H2 ABCD4 PAICS SPRYD4 ENO4 FOXI1 COL4A2 AGFG2 HAUS8 IFT52 NFE2L2 BID CIAO2A DPM3 VPS54 SFRP2 SLC4A8 ZNF654 IPO13 MRPL32
DPH7 USP16 SNX8 CLPTM1L WNT3 ZBTB48 TMEM39B FASTKD4 CHCHD5 SNRNP27 NAPEPLD ZFAND5 PTGER2 FHAD1 MAPKAP1 CRTC2 PRR15L CISD2 MEP1A WNT4 MRPS28 TTC12 ZNF488 RNF128 GNAZ
ACADS HLCS C19orf47 SLC40A1 UBXN11 L2HGDH RWDD2B ZBED5 EPS15L1 NAA16 USP48 SMG5 APH1A ASCC3 KLHL15 POC5 RUNX1 WDHD1 TP53INP1 ELF2 TBXAS1 CD8B DYNLT4 KRTCAP2 EMC6
EGF SAMD4B SYT4 E4F1 ASCC2 MLF1 MCRS1 LHX4 GTF2H2 DDAH2 FOXB1 CFAP68 TMA16 TMEM9B METTL6 RABL2A DHRS7 RALA AMDHD2 FBXO8 ZNF595 TEX261 MNX1 GPR84 USO1
EMG1 APOL6 POLR2B FAM162A ZFP42 XRCC6 NELFE ALK HSD3B7 SLC26A8 UBE2G2 PLBD1 GPR35 IMPA2 VPS72 P3H1 CRB1 TPP2 DNAJC16 PRELID3B ODF2L SLC41A3 BFAR NADSYN1 THRA
COX4I2 PLET1 LCMT1 ISLR2 LARP1 SRBD1 B3GNT8 GOLGA4 FBLN7 AKR1B10 FOXD3 IRF6 WIF1 CLDN8 TFPI2 COPB2 CHST9 ZNF226 CCDC137 POPDC3 BUB1 CEP68 NBR1 PAX8 AADAC
DENND10 VPS16 FRZB PTGR2 OS9 PEX14 TM7SF3 COQ8B CDA TRHR APOM TRMT6 NGFR COMTD1 WDSUB1 MARVELD2 GLO1 RPS6KB1 CLIC5 TSPAN4 OSGIN1 ADI1 GDAP2 NSUN4 GMPS
G3BP1 MVD GTF3C2 THOP1 SLC33A1 TMLHE ANKMY2 NSMCE1 PNPO PIP5K1B GASK1A SYCE1 EARS2 AURKB MRPS12 GLB1L2 SELL C3orf52 SERPINB13 CASS4 GPR65 NCSTN ERICH6 ACVR1C PHOSPHO2
ERCC4 MRPL46 UBL4A PCDH17 MGAT4A DHRS11 DNASE1L3 SYT6 CDCA7 ZKSCAN8 GRIN3B CRH COL4A4 ZNF691 ABHD5 HEPACAM TRAPPC2L JKAMP PGLYRP2 CWC25 EFCAB7 CRHR2 SEMA5B MICAL2 CNOT1
AQP9 TIMM17A ADAMTS19 ETAA1 LIAS RDH12 CDC42BPG CDC34 MRPS2 PCDHB14 BNIP1 FZD4 SMIM8 RNPS1 WBP4 CCL19 MAPRE1 NUP43 TRMT10C MARCO NUCB2 LMAN2L NDUFAF1 AQP5 WNT7A
SLC5A2 HCRT GRPEL2 GCC2 PFKFB2 LIG1 LMX1B MAP2K3 KDELR2 RPP21 GPR101 DSC2 LINS1 TFPT MIA SVBP RPS13 WNT7B TERF1 LGALS8 GREM2 ZC3H8 MEPE ATG2A ST6GALNAC4
TMEM101 IL15RA PLA2G2C CLOCK CHCHD6 ENOX2 C3orf38 PARP9 IFT70A IL1A NUDT21 DNAJB4 UPP2 RETREG1 C1QTNF6 LDHD TOR1A P4HA2 RIOX2 IKZF3 ZXDC BARD1 TMEM186 ATG4A SOX5
OSTC VKORC1L1 TFF3 NLRP5 PLCH1 RBBP6 CD3E CDKN2D ELK1 ZSCAN20 MKRN1 EIF2S1 LAD1 P2RX3 HACD1 PRMT3 CGRRF1 NVL NUDT1 YAP1 TRIM25 CRADD MYBPC3 HAX1 LTO1
ZNF410 DNAH10 SOX11 ARF3 ZSCAN21 LMO7 ZFAND2B PFDN1 SLC10A7 KGD4 CDHR3 BHLHA15 BAG2 KATNBL1 NHLRC3 EDAR OMA1 NFKBIE THUMPD1 IL4 RADIL MYPN APOC2 SMYD4 HDC
PLIN1 ARMC7 CS HDAC6 NRTN RMND5B VSX2 JMJD8 GLMP PSTPIP2 MED8 MELTF MTF2 ENTPD8 KTI12 PELI3 TMEM248 NEGR1 OLFML2B LAT GTF3C5 PPCS CASK CRABP1 HOOK3
PGLYRP3 CXCL10 MREG PIK3R4 NOL11 SCAND1 PPOX BCL2L12 HAUS4 VIL1 ZDHHC13 UNC119 DLK1 HARS1 EIF4A3 SERPINA3 BBOX1 CFAP418 SRMS GALR2 PCMTD1 PHOX2B TFAP2A YTHDF2 NUF2
DLL1 MACIR ADCK1 ENKD1 CASP6 SERP1 NEIL2 NPAT KCTD10 KPNA3 SMIM20 TAS2R42 SLC36A4 KIF12 RCHY1 CAPZA1 RNF138 TCAIM FABP5 GNPNAT1 DHCR7 DBH GPR45 VAT1 ALS2
TMED4 SLC13A1 DPEP1 GABRP RNF139 FAM149B1 ING5 PRC1 ESR1 POLR3C WEE2 FGF21 GNG4 YBEY MRPL30 MCTP1 ADRM1 CRAT DDX19B ADM KISS1 TMEM87A TMEM128 MTAP FAHD1
PEX2 RPL18A SMYD3 KCNH3 PFDN2 IL17B SLC45A3 SPRY1 UGT2B28 NT5DC2 FBXL4 ZHX3 GSR TBC1D14 NMB DYRK1A ABRACL RNF224 CFAP77 SUMO3 TYR C2CD2 SLC2A4 SLC25A35 ZNF394
TTLL12 GTF2H4 DCAF5 EFHD1 ABRAXAS2 ODAD3 FAAP100 GNPDA1 OXT TOP3B PCYT1B YBX1 FAM227B YEATS2 GDPD3 RPP14 LMBR1L FKTN CLTB BACE2 CDC42EP1 PARD6G MEF2B ZNF764 CAMK1D
HSD17B2 DERA SLC10A4 FAM178B SLC22A24 CPSF3 SGPP1 GBX2 PEX5 TRMT5 CORIN SLC6A3 ENTPD5 SBNO1 PAX9 MTHFD1L MBTD1 HES3 PTPN7 TMED1 TADA2A RCC1L DMBX1 MCEE BLOC1S1
CBY3 EFNA4 DKK4 INTS3 SYNCRIP RAB39B PDGFA MAGEH1 LHFPL1 GPHN EML6 ACTN4 ALDH1L2 FTSJ3 NFU1 AURKC RAF1 ABHD2 ATIC SLC29A1 ZBTB7C DEDD AGPAT3 A1BG TNK1
FOXM1 SH3BP5L DBNL CDRT4 CACNG1 RCSD1 ATG10 SCRIB RIN2 NKAIN2 MRPS23 ITGB1BP1 GHRL KCTD9 ATP5PF NCOA4 MORC3 UBE2Q1 ORAI1 PTPN18 GET1 CNIH2 GNMT NAA60 G6PC1
WIZ AQP11 MYCL C1orf116 ADAM7 PNPT1 DCAF10 AIMP2 ATP6V0A1 NSUN5 FETUB FIS1 CNTN1 PPP2R2B SH3GL3 BUB1B DPYSL4 PRSS23 GFRA3 TMEM140 PRPSAP1 C1QBP MIS18BP1 TRIM27 PABPC4
TCF21 ARMH4 ALDH16A1 USP35 XXYLT1 SMC5 MPND C14orf180 ELOVL7 OOEP LOC81691 CALN1 HMG20B MICU3 TFF1 ADAM2 WIPF1 CMTM7 CDC25A STK4 GCH1 STXBP2 RCC1 DHX40 ALLC
UGT1A3 RYR3 MRGPRD BNIPL EXOSC6 SLC17A2 EIF4ENIF1 GSS SAA1 ARHGDIA TCTA CXCL16 TAP2 MAPK12 FGD3 NAB1 TEKT3 KLHL26 SWI5 TMC1 HPGDS AIF1L LAPTM5 ZFC3H1 HEATR1
CHAF1B GSTZ1 DTNBP1 KRAS TIMM50 MYO5B AP1AR POLR3E TAS2R46
